Organism: Mus musculus
Source: Mouse Genome Informatics, Mammalian Phenotype annotations of single-gene genotypes

Genes whose perturbation gives this phenotype (7):
- Chsy1 (chondroitin sulfate synthase 1): Chsy1<tm1Lex>/Chsy1<tm1Lex>
- Esr1 (estrogen receptor 1 (alpha)): Esr1<tm1.1Lja>/Esr1<+> PMID:16234973; Esr1<tm1.1Mma>/Esr1<tm1.1Mma> PMID:16234973; Esr1<tm1.1Lja>/Esr1<tm1.1Mma> PMID:16234973
- Esr2 (estrogen receptor 2 (beta)): Esr2<tm1Mma>/Esr2<tm1Mma> PMID:17535856
- Fgf23 (fibroblast growth factor 23): Fgf23<tm1Blan>/Fgf23<tm1Blan> PMID:15579309; Fgf23<tm1Blan>/Fgf23<tm1Blan> PMID:17123805
- Ghrhr (growth hormone releasing hormone receptor): Ghrhr<lit>/Ghrhr<lit>
- Runx2 (runt related transcription factor 2): Runx2<tm1Hkiy>/Runx2<tm1Hkiy> PMID:25244033
- Scube2 (signal peptide, CUB domain, EGF-like 2): Scube2<tm1.1Rbya>/Scube2<tm1.1Rbya> PMID:25639508

Phenotype: decreased volumetric bone mineral density
reduction in the mineral mass per unit volume of bone, the hard, rigid form of connective tissue constituting most of the skeleton of vertebrates and composed chiefly of calcium salts; this is expressed as the amount of mineral per cubic cm of bone (usually in mgHA/cm^3), with results generated from Quantitative computed tomography (QCT) and other tests
Identifier: MP:0013616
Synonyms: decreased vBMD; decreased volumetric bone density; reduced bone volume fraction; reduced BV/TV
Parent terms: is a decreased bone mineral density; is a abnormal volumetric bone mineral density
